Set: VASP
Species: Homo sapiens
Database: Enrichr library BioPlex 2017
Set type: proteins that physically interact with the named protein or belong to its complex
Resource: http://bioplex.hms.harvard.edu/

Genes (12):
- ABI1 (abl interactor 1)
- CEP43 (centrosomal protein 43)
- CTU1 (cytosolic thiouridylase subunit 1)
- ENAH (ENAH actin regulator)
- EVL (Enah/Vasp-like)
- GTPBP1 (GTP binding protein 1)
- PFN2 (profilin 2)
- RAB30 (RAB30, member RAS oncogene family)
- TEAD4 (TEA domain transcription factor 4)
- TTC23L (tetratricopeptide repeat domain 23 like)
- UTP4 (UTP4 small subunit processome component)
- ZYX (zyxin)
